# C20orf72

Organism: Homo sapiens
Source: Enrichr library BioPlex 2017
Set type: proteins that physically interact with the named protein or belong to its complex
Resource: http://bioplex.hms.harvard.edu/

Genes (11):
- THNSL1 (threonine synthase like 1)
- WDHD1 (WD repeat and HMG-box DNA binding protein 1)
- CBLC (Cbl proto-oncogene C)
- MRPL46 (mitochondrial ribosomal protein L46)
- TRIM45 (tripartite motif containing 45)
- MIPEP (mitochondrial intermediate peptidase)
- LUZP1 (leucine zipper protein 1)
- HMGCL (3-hydroxy-3-methylglutaryl-CoA lyase)
- POLG (DNA polymerase gamma, catalytic subunit)
- FKBP4 (FKBP prolyl isomerase 4)
- ECSIT (ECSIT signaling integrator)
